Organism: Canis lupus familiaris
Source: Gene Ontology annotations
Aspect: biological process
Evidence codes: IEA electronic annotation

Genes annotated directly (1):
- TRMT10C: involved in, IEA

Further genes annotated to more specific terms (10):
- CDK5RAP1 (CDK5 regulatory subunit associated protein 1)
- ELAC2 (elaC ribonuclease Z 2)
- GTPBP3 (GTP binding protein 3, mitochondrial)
- HSD17B10 (hydroxysteroid 17-beta dehydrogenase 10)
- MTO1
- PRORP (protein only RNase P catalytic subunit)
- RPUSD4 (RNA pseudouridine synthase D4)
- TRMT5 (tRNA methyltransferase 5)
- TRNT1 (tRNA nucleotidyl transferase 1)
- TRUB2 (TruB pseudouridine synthase family member 2)

GO term: mitochondrial tRNA processing
The process in which a pre-tRNA molecule is converted to a mature tRNA, ready for addition of an aminoacyl group, in the mitochondrion.
Identifier: GO:0090646
Parent terms: is a mitochondrial RNA metabolic process; is a mitochondrial RNA processing; is a tRNA processing
Child terms with annotated genes: mitochondrial tRNA modification (8); mitochondrial tRNA 5'-end processing (3); mitochondrial tRNA 3'-end processing (4)
